Organism: Homo sapiens
Source: Enrichr library DisGeNET
Set type: genes associated with a disease
Resource: https://www.disgenet.org

Genes (44):
- STAT3 (signal transducer and activator of transcription 3)
- TIMP3 (TIMP metallopeptidase inhibitor 3)
- NANOG (Nanog homeobox)
- PSG6 (pregnancy specific beta-1-glycoprotein 6)
- IGF1 (insulin like growth factor 1)
- BDNF (brain derived neurotrophic factor)
- IGF2 (insulin like growth factor 2)
- FTL (ferritin light chain)
- PPARG (peroxisome proliferator activated receptor gamma)
- SRGAP2 (SLIT-ROBO Rho GTPase activating protein 2)
- CORO1A (coronin 1A)
- IGFBP1 (insulin like growth factor binding protein 1)
- PAK1 (p21 (RAC1) activated kinase 1)
- ZFP57 (ZFP57 zinc finger protein)
- CDKN1C (cyclin dependent kinase inhibitor 1C)
- LEP (leptin)
- SRGAP3 (SLIT-ROBO Rho GTPase activating protein 3)
- IGH (immunoglobulin heavy locus)
- ATN1 (atrophin 1)
- HYMAI (hydatidiform mole associated and imprinted)
- PSG8 (pregnancy specific beta-1-glycoprotein 8)
- CIB2 (calcium and integrin binding family member 2)
- CASP10 (caspase 10)
- HIC1 (HIC ZBTB transcriptional repressor 1)
- LGALS1 (galectin 1)
- PSG2 (pregnancy specific beta-1-glycoprotein 2)
- GH1 (growth hormone 1)
- FLVCR2 (FLVCR choline and putative heme transporter 2)
- MEFV (MEFV innate immunity regulator, pyrin)
- APOB (apolipoprotein B)
- NLRP7 (NLR family pyrin domain containing 7)
- ERBB2 (erb-b2 receptor tyrosine kinase 2)
- KRT31 (keratin 31)
- PLAGL1 (PLAG1 like zinc finger 1)
- ZACN (zinc activated ion channel)
- PSG10P (pregnancy specific beta-1-glycoprotein 10, pseudogene)
- HPSE2 (heparanase 2 (inactive))
- PSG5 (pregnancy specific beta-1-glycoprotein 5)
- EGF (epidermal growth factor)
- PSMB9 (proteasome 20S subunit beta 9)
- PSCA (prostate stem cell antigen)
- KHDC3L (KH domain containing 3 like, subcortical maternal complex member)
- SPP1 (secreted phosphoprotein 1)
- ZBTB16 (zinc finger and BTB domain containing 16)

Gene set: HYDATIDIFORM MOLE, RECURRENT, 1
